bundle of His cell-Purkinje myocyte adhesion involved in cell communication
Bos taurus, Gene Ontology annotations

The attachment of a bundle of His cell to a Purkinje myocyte via adhesion molecules that results in the cells being juxtaposed so that they can communicate.

Identifier: GO:0086073
Parent terms: is a heterotypic cell-cell adhesion; is a cardiac muscle cell-cardiac muscle cell adhesion; part of bundle of His cell to Purkinje myocyte communication
Aspect: biological process
Evidence codes: IEA electronic annotation

Genes annotated directly: involved in, IEA (4):
- CTNNA3 (catenin alpha 3)
- DSC2 (desmocollin 2)
- DSP (desmoplakin)
- JUP (junction plakoglobin)
